Organism: Homo sapiens
Source: DSigDB
Evidence: PubChem bioassay activity

Targets (1):
- NFE2L2 (NFE2 like bZIP transcription factor 2): Potency 68.5896 uM

Compound: P-TOLUENESULFONAMIDE
